Gene list: Renal carcinoma familial
Species: Homo sapiens
Database: Enrichr library Rare Diseases GeneRIF Gene Lists
Set type: genes associated with a disease
Resource: https://www.ncbi.nlm.nih.gov/gene/about-generif

Genes (361):
ABCB1, ABCG2, ADAM9, ADM, AKR1B10, AKR1C3, AKT1, ANP32CP, ANXA3, ANXA4, APOB, APOBEC3B, APOBEC3G, AQP1, ARHGAP24, ARL4C, ATP1B1, ATR, AURKA, AXL, BAP1, BAX, BCL2, BCL2L1, BCL2L11,
BHLHE41, BIRC5, BIRC7, BMPR2, BNIP3, BRAF, BRCA1, BRK1, BUB1, CA9, CADM2, CADM4, CALCRL, CASP2, CASP8, CASP9, CAV1, CD151, CD274, CD82, CD9, CDC73, CDCP1, CDH1, CDH16,
CDH8, CDK1, CDKN2A, CDKN2B, CEBPB, CHMP1A, CIDEA, CIDEB, CIDEC, CIP2A, CLDN1, CMTM4, CNDP2, COP1, CRADD, CRYAB, CTDSPL, CTSK, CXCL12, CXCL8, CXCR4, CYP1A1, CYP24A1, CYP27B1, CYP2R1,
DAAM2, DENND1B, DICER1, DKK1, DKK2, DKK3, DKK4, DNAJA3, DNAJB8, DNMT1, DNMT3A, DNMT3B, DOK4, EGF, EGFR, EGLN2, EGLN3, ELF5, EN2, ENPP2, EPAS1, EPHA3, ERBB2, ERBB3, ERBB4,
ESR1, EWSR1, EZH2, F2RL1, FAM107A, FAS, FBP1, FBXO47, FCRLA, FGF23, FGFR3, FH, FLCN, FOXA1, FOXO1, FOXO3, FOXP3, FRZB, FSD1, FUBP1, FUBP3, FXYD5, FZD7, GALNT3, GAS1,
GAS6, GATA1, GATA2, GATA3, GATA5, GDF9, GHRL, GJB1, GLA, GLIPR2, GLIS1, GPC3, GPNMB, GRHL1, GRHL2, GRHL3, GSTM1, GSTM3, GSTP1, GSTT1, HAVCR2, HIF1A, HIF3A, HMGA2, HMGN5,
HNF4A, HOTAIR, HOXC11, HSPA1A, HSPA1B, HSPA5, HSPB2, HTRA3, IGF1, IGF2BP3, IGFBP2, IGFBP3, IGFBP4, IGFBP5, IGFBP6, IKZF2, IL11, IL15, IL2, IL21, IL27, ILK, INHBB, IRF5, ITGA2B,
ITGA8, ITGB1, JUN, KCNIP4, KDM6B, KIF11, KL, KLF15, KRT18, LDHC, LEF1, LGALS3, LGALS8, LGALS9, LIFR, LOXL2, LRIG1, LTF, LYN, LYPD3, MAD1L1, MAD2L1, MAD2L2, MAGEC1, MALAT1,
MAP3K3, MAPK1, MAPK3, MCL1, MEN1, MET, MIR122, MIR1291, MIR141, MIR17, MIR185, MIR200A, MIR200B, MIR200C, MIR205, MIR211, MIR221, MIR222, MIR29A, MIR29B1, MIR29B2, MIR30A, MIR30C1, MIR30C2, MIR34A,
MIR34B, MIR429, MIRLET7A1, MIRLET7B, MIRLET7C, MIRLET7D, MIRLET7E, MIRLET7G, MITF, MLH1, MMP1, MMP2, MMP3, MMP7, MMP9, MST1R, MTOR, MUC1, MUC7, MYC, NAPSA, NDRG1, NDRG2, NEDD9, NELL1,
NELL2, NF2, NFKB1, NGFR, NOL3, NR2F2, NTRK2, OCLN, PAG1, PAK1, PAX2, PAX8, PBRM1, PDGFC, PIDD1, PIWIL1, PIWIL4, PKM, PLAU, PLAUR, PLCE1, PLXNB1, PPFIA4, PRDX3, PRKCE,
PTEN, PTPN1, RAP2B, RASSF1, RBM10, RBM38, REG4, RET, RHEB, RHOA, RNASEH2A, RNF139, ROBO1, RRAGD, S100A11, S100A8, S100A9, SDHB, SDHC, SDHD, SERPINA5, SERTAD2, SETD1B, SFPQ, SFRP1,
SFRP4, SLC2A1, SLC2A9, SLC38A3, SLC47A2, SLC49A4, SLFN5, SMAD7, SNAI1, SNAI2, SPAG4, SPINT2, SRC, SRPK1, SSH2, STAT3, TACC3, TACSTD2, TBXT, TCF7, TET1, TFE3, TFEB, TFPI2, TGFB1,
TIMD4, TMEM127, TNFSF10, TNS1, TNS2, TNS3, TNS4, TP53, TPD52, TRABD2B, TRIM59, TRIM8, TRPC6, TSC1, TSC2, TTYH2, TUBA1B, TXLNA, UBE2QL1, USP21, VDR, VEGFA, VHL, VIL1, VTCN1,
WNT11, WNT7A, XIAP, XPO1, XRCC1, YAP1, YBX1, ZEB2, ZHX1, ZHX2, ZHX3
